# phosphatidylinositol phosphate binding

Organism: Xenopus tropicalis
Source: Gene Ontology annotations
Aspect: molecular function
Evidence codes: IBA biological aspect of ancestor; IEA electronic annotation

Binding to phosphatidylinositol phosphate.

Genes annotated directly: enables, IEA (5):
phlda1 arhgap32 LOC116410220 phlda2 snx3

Genes annotated directly: enables, IBA (12):
washc2c, snx21, snx11, dennd1c, dennd1a, plekhn1, snx20, snx24, snx22, rubcnl, rubcn, snx10

Further genes annotated to more specific terms (55):
- golph3 (golgi phosphoprotein 3 (coat-protein))
- avil (advillin)
- hip1r (huntingtin interacting protein 1 related)
- plekha5 (pleckstrin homology domain containing A5)
- snx27 (sorting nexin family member 27)
- plekha4 (pleckstrin homology domain containing, family A (phosphoinositide binding specific) member 4)
- tecpr1 (tectonin beta-propeller repeat containing 1)
- amer1 (APC membrane recruitment protein 1)
- amer3 (APC membrane recruitment protein 3)
- arfip1 (ARF interacting protein 1)
- arap2 (ArfGAP with RhoGAP domain, ankyrin repeat and PH domain 2)
- gsn (gelsolin)
- arap3 (ArfGAP with RhoGAP domain, ankyrin repeat and PH domain 3)
- golph3l (golgi phosphoprotein 3-like)
- vill (villin like)
- atg2a (autophagy related 2A)
- frmpd4 (FERM and PDZ domain containing 4)
- sestd1 (SEC14 and spectrin domain containing 1)
- sap30l (SAP30-like)
- adap1l (ArfGAP with dual PH domains 1 like)
- wipi1 (WD repeat domain, phosphoinositide interacting 1)
- wdr45b (WD repeat domain 45B)
- exoc1 (exocyst complex component 1)
- svil (supervillin)
- flii (FLII actin remodeling protein)
- adap2 (ArfGAP with dual PH domains 2)
- picalml (phosphatidylinositol binding clathrin assembly protein like)
- zfyve1 (zinc finger FYVE-type containing 1)
- veph1 (ventricular zone expressed PH domain containing 1)
- scin (scinderin)
- zfyve19 (zinc finger FYVE domain containing 19)
- snx12 (sorting nexin 12)
- bbs5 (Bardet-Biedl syndrome 5)
- myo10 (myosin 10)
- snx14 (sorting nexin 14)
- snap91 (synaptosome associated protein 91kDa)
- arfip2 (ARF interacting protein 2)
- vps36 (vacuolar protein sorting 36 homolog)
- mapkap1 (MAPK associated protein 1)
- vil1 (villin 1)
- exoc7 (exocyst complex component 7)
- amer2 (APC membrane recruitment protein 2)
- picalm (phosphatidylinositol binding clathrin assembly protein)
- wdr45 (WD repeat domain 45)
- adap1 (ArfGAP with dual PH domains 1)
- zfyve26 (zinc finger FYVE-type containing 26)
- zfyve28a (zinc finger FYVE-type containing 28a)
- atg2b (autophagy related 2B)
- LOC100496020 (adseverin)
- zfyve1l (zinc finger FYVE domain-containing protein 1-like)
- arap1 (ArfGAP with RhoGAP domain, ankyrin repeat and PH domain 1)
- hip1 (huntingtin interacting protein 1)
- capg (capping protein (actin filament), gelsolin-like)
- snx4 (sorting nexin 4)
- wipi2 (WD repeat domain, phosphoinositide interacting 2)

Identifier: GO:1901981
Parent terms: is a phospholipid binding
Child terms with annotated genes: phosphatidylinositol-4,5-bisphosphate binding (21); phosphatidylinositol-3,4,5-trisphosphate binding (10); phosphatidylinositol-5-phosphate binding (4); phosphatidylinositol-3-phosphate binding (22); phosphatidylinositol-4-phosphate binding (7); phosphatidylinositol-3,5-bisphosphate binding (10)
